Organism: Saccharomyces cerevisiae S288C
Source: Saccharomyces Genome Database phenotype annotations

Genes whose perturbation gives this phenotype (1):
- ARD1 (peptide alpha-N-acetyltransferase complex A subunit ARD1): null, classical genetics, nongrowing cultures are predominantly budded, heat shock sensitive, do not accumulate glycogen and r PMID:3907857; unspecified, classical genetics, nongrowing cultures are predominantly budded and radidly lose viability PMID:3907857

Phenotype: entry into G0 (stationary phase): absent
Entry of cells into the G0 or stationary phase of the mitotic cell cycle, where they enter a quiescent state.
